Gene list: MP_ALPHA_SYNUCLEIN_INCLUSION_BODY
Species: Mus musculus
Database: MSigDB 2026.2.Mm, Mammalian Phenotype Ontology
Description: formation of aggregates of the alpha-synuclein protein in neural and glial tissue; often seen in neurodegenerative disorders such as Parkinson's disease
Exact source: MP:0008493

Members (9):
- 1600014C10Rik (RIKEN cDNA 1600014C10 gene)
- Atp13a2 (ATPase type 13A2)
- Gba1 (glucosylceramidase beta 1)
- Gigyf2 (GRB10 interacting GYF protein 2)
- Khdrbs2 (KH domain containing, RNA binding, signal transduction associated 2)
- Lag3 (lymphocyte-activation gene 3)
- Slc18a2 (solute carrier family 18 (vesicular monoamine), member 2)
- Tmem175 (transmembrane protein 175)
- Vps35 (VPS35 retromer complex component)
